Phenotype: Uniparental disomy
Species: Homo sapiens
Database: Human Phenotype Ontology gene annotations
Description: Inheritance of both homologues of a chromosome pair from the same parent.
Identifier: HP:0032382
Synonyms: UPD
Parent terms: is a Inheritance qualifier

Genes with this phenotype in their diseases (1):
- SRD5A2 (steroid 5 alpha-reductase 2): 46,XY disorder of sex development due to 5-alpha-reductase 2 deficiency (OMIM:264600)
